Organism: Homo sapiens
Source: Enrichr library PFOCR Pathways 2023
Set type: genes read from a pathway figure of a published paper
Resource: https://pfocr.wikipathways.org/

Genes (9):
TTBK2 MARK4 CPLANE2 USP8 NDEL1 INPP5E RAB8A KCTD17 EHD1

Gene list: PMC6176931 F3
Study: PMC6176931
